Organism: Aspergillus nidulans FGSC A4
Source: Gene Ontology annotations
Aspect: biological process
Evidence codes: IBA biological aspect of ancestor; IEA electronic annotation

Genes annotated directly (4):
- ANIA_02477 (anoctamin family protein): involved in, IEA
- ANIA_07165 (anoctamin family protein): involved in, IEA
- ANIA_08257 (scramblase family protein): involved in, IBA; IEA
- atg9: involved in, IEA

GO term: plasma membrane phospholipid scrambling
The movement of a population of phospholipid molecules from one leaflet of the plasma membrane bilayer to the opposite leaflet, resulting in loss of lipid asymmetry and surface exposure of phosphatidylserine (PS) and phosphatidylethanolamine (PE).
Identifier: GO:0017121
Synonyms: PL scrambling
Parent terms: is a plasma membrane organization; is a phospholipid translocation
